# neurofilament cytoskeleton organization

Organism: Homo sapiens
Source: Harmonizome dataset GO Biological Process Annotations
Set type: biological process
Association: gene-biological process associations from curated gene annotations
Measurement: association by literature curation

A process that is carried out at the cellular level which results in the assembly, arrangement of constituent parts, or disassembly of cytoskeletal structures comprising neurofilaments and their associated proteins. (Gene Ontology, GO_0060052)

Genes (10):
ARHGEF28, ATP8A2, CLN8, INA, NDEL1, NEFH, NEFL, NEFM, SOD1, VPS54

Link: http://amigo.geneontology.org/amigo/term/GO:0060052
